classified
Homo sapiens, Harmonizome dataset GeneRIF Biological Term Annotations

Set type: biological term
Association: gene-biological term associations from literature-supported statements describing functions of genes
Measurement: association by literature curation

Genes (101):
ABCA4, ABCG2, ADIPOQ, AGA, AGAP2, AMELY, APOC1, AQP2, ARSA, AS3MT, ASCL1, BIRC5, BRCA1, BRCA2, BTK, C1QB, C9orf72, CCND1, CDH1, CDK6, CETN3, CFTR, CHEK2, CLDN5, COL8A1,
DCAF4L2, DMD, ENG, ESR1, EWSR1, EXT1, F8, FILIP1L, FOXE1, FUS, GADD45G, GNE, GNRHR, GRN, HAMP, HCRT, HLA-G, HNF1A, HNF4A, HNRNPC, HOXB8, HRAS, IFNG, IL17A, IL1A,
IL1B, IL5, IL6, INS, KIT, KLK11, KMT2E, KRAS, LCAT, LEP, LGALS3, LRP4, MAPT, MBL2, MIR372, MLH1, MMP7, MT-TL1, MYLK4, NKX2-1, NPR2, NRAS, NTN1, PAH, PAX7,
PDGFRB, PLA2G6, PPARD, PPARG, PRNP, PTPN11, PYCARD, RBFOX3, RSKR, SBDS, SBK2, SEC23B, SERPINE1, SIGLEC5, SOD1, STYK1, TAP1, TFE3, TGM2, THADA, TNF, TTN, TTR, UCHL1, VWF,
ZEB2
